Phenotype: increased agglutination
Species: Schizosaccharomyces pombe
Database: PomBase single-locus phenotype annotations
Description: A cell adhesion phenotype in which cells adhere to other cells of compatible mating type more strongly or to a greater extent than normal.
Identifier: FYPO:0001871
Synonyms: increased agglutination involved in conjugation with cellular fusion
Parent terms: is a abnormal cell adhesion

Genes whose perturbation gives this phenotype (3):
- sxa2 (serine carboxypeptidase Sxa2): sxa2delta (deletion, microscopy) PMID:1549128
- gap1 (GTPase-activating protein Gap1): gap1delta (deletion, microscopy) PMID:1883874
- map4 (agglutination protein Map4): map4+ (wild_type, Overexpression, microscopy) PMID:16857197
